Trachea
Homo sapiens, Enrichr library Jensen TISSUES

Set type: genes or proteins expressed in a tissue or cell type
Resource: http://tissues.jensenlab.org/

Genes (882):
A2M, AACS, ABCA13, ABCD3, ABCE1, ABHD2, ABI1, ACAD8, ACBD5, ACLY, ACO1, ACP2, ACSL1, ACSL4, ACSL5, ACTB, ACTN1, ACTR2, ACTR3, ADA2, ADAM10, ADD3, ADGRE5, ADGRF1, ADGRG1,
ADH1B, ADH5, ADH7, ADIPOQ, ADSS2, AGFG2, AHNAK, AIF1L, AKAP8L, AKR1C1, AKR1C2, ALCAM, ALDH18A1, ALDH1A1, ALDH1A3, ALDH3A1, ALDH3A2, ALDH9A1, ALOX15, AMD1, ANXA1, AOC3, AP1G1, AP2B1, AP3M1,
AP5M1, API5, APLP2, APOL1, APP, AQP1, AQP3, ARCN1, ARF3, ARFGAP1, ARFIP2, ARHGAP18, ARRDC3, ASAH1, ASPH, ASPN, ATF7IP, ATG13, ATP12A, ATP1A1, ATP2A2, ATP2C1, ATP5F1A, ATP6AP1, ATP6V0A1,
ATP7A, ATXN7L3, AZIN1, B2M, B3GNT5, B4GALT4, BBS1, BBS9, BCKDHB, BGN, BNIP2, BPIFB2, BRD2, BTN3A1, C1orf116, C1S, C6orf58, C6orf89, C7, CALCOCO1, CALCOCO2, CALCRL, CALD1, CALM1, CALU,
CAND1, CANT1, CANX, CAP1, CAPN1, CAPN2, CAPN6, CAPRIN1, CASC3, CAVIN1, CBR4, CCAR1, CCDC12, CCDC17, CCN1, CCN2, CCNC, CCNL1, CCPG1, CCT7, CCT8, CD163, CD164, CD200R1, CD302,
CD44, CD46, CD55, CD59, CD99L2, CDC37L1, CDC42EP4, CDC42SE2, CDC50A, CDC50B, CDH1, CDH11, CDH13, CDHR3, CDKN1B, CEACAM5, CELF1, CFH, CHM, CHORDC1, CHURC1-FNTB, CIRBP, CLCA2, CLCA4, CLDN1,
CLDN12, CLIC4, CLINT1, CLIP4, CLK1, CLTC, CNOT1, CNST, COASY, COG3, COG5, COG6, COMP, COPA, COPB1, COPB2, COPG1, CORO7-PAM16, CP, CPD, CPNE3, CPSF7, CRISP3, CRISPLD1, CRISPLD2,
CRTAP, CRY2, CS, CSDE1, CSE1L, CSNK1A1, CSNK1D, CTNNA1, CTNNB1, CTNND1, CTSB, CTSS, CYB561, CYBRD1, CYFIP1, CYP1B1, CYP4B1, CYP4X1, DAZAP2, DBNL, DCAF11, DCAF12, DCAF6, DCN, DCTN1,
DCTN4, DCTN5, DDB1, DDR1, DDR2, DDX18, DDX23, DDX39B, DDX3X, DDX3Y, DDX42, DDX5, DEF8, DENND2B, DEPP1, DGCR2, DGKA, DHCR24, DHX38, DHX9, DKK3, DLD, DMBT1, DNAI4, DNAJA4,
DNAJB1, DNM1L, DPP4, DSG2, DST, DUOX1, DUSP6, DYNC1I2, DYNC1LI2, ECE1, ECT2L, EEF1A1, EFEMP1, EFTUD2, EHD1, EHD2, EHF, EIF2A, EIF2S3, EIF3A, EIF3C, EIF3L, EIF4A2, EIF4B, EIF4G2,
ELAPOR1, ELF1, ELF3, ELN, EMB, EMP1, ENO1, ENPP3, ENTPD6, EPAS1, EPB41L2, EPS8, ERAP1, ERAP2, ERBB3, ERCC5, ERN2, ESYT1, ETS2, ETV1, EWSR1, EXOC6, EXOSC3, EZR, F11R,
F13A1, F2R, F3, FAM107B, FAM114A1, FAM13A, FAM170A, FAM216B, FAM53C, FBLN2, FBLN5, FBXL3, FBXO3, FCSK, FEM1C, FGD5, FGFR1, FHL1, FKBP5, FLII, FMO2, FMO5, FMOD, FN1, FNDC3A,
FOS, FOSB, FRMD4B, FRMD8, FRZB, FSTL1, FUCA1, FZD6, G3BP2, GABRP, GALC, GALNT14, GALNT2, GALNT3, GALNT7, GANAB, GAS7, GCLC, GCNT2, GCNT3, GDI1, GDI2, GFM1, GGA2, GHITM,
GIMAP6, GLG1, GLUL, GMFB, GNAI3, GNE, GNG12, GNS, GOLM1, GOLM2, GOLPH3, GORASP2, GOT2, GPBP1, GPBP1L1, GPD1L, GPD2, GPI, GPNMB, GPX8, GRAMD1C, GRN, GSN, GTF2I, GYS1,
HBP1, HDAC6, HDLBP, HECTD1, HHAT, HID1, HIF1A, HLA-B, HMG20A, HMGB1, HMGCR, HMGCS1, HNRNPA1, HNRNPDL, HNRNPF, HNRNPH1, HNRNPK, HNRNPU, HP1BP3, HPS5, HSD17B12, HSP90AA1, HSP90AB1, HSP90B1, HSPA13,
HSPA1A, HSPA6, HSPA8, HSPA9, HSPD1, HSPH1, HYOU1, IARS1, ICE2, IDS, IFT122, IFT80, IGF2, IGFBP3, IGFBP5, IL2RB, IL6ST, INAVA, INTS6, IP6K2, IPO4, IPO5, IQGAP1, IRF6, IST1,
ITGA5, ITGB1, ITPRIP, IVNS1ABP, JADE1, JAM3, JPT2, KAT7, KCNE1, KCTD10, KDELR2, KDM3A, KDM4C, KDM5B, KIAA0319L, KIF2B, KITLG, KLC4, KLHL21, KLHL25, KPNA6, KPNB1, KRT17, KRT4, KRT5,
KRT6C, KRT7, LAMP2, LARS1, LARS2, LASP1, LBR, LCP1, LDLR, LEPR, LGALS8, LIMA1, LIMK2, LIPA, LITAF, LMAN1, LMNA, LMO7, LMOD1, LOXL4, LPL, LPO, LPP, LRIG3, LRPPRC,
LTF, LUC7L2, LYZ, MACF1, MAEA, MAGT1, MAN2B1, MAN2C1, MANEA, MANSC1, MAOA, MAP7, MAPK1, MARCHF6, MAT2A, MATN1, MATN2, MATR3, MBOAT1, MBTPS1, MBTPS2, MCAM, MCFD2, MCL1, MED15,
MED24, MED29, MET, METTL13, MFN1, MFN2, MFSD1, MID1, MIEF1, MLPH, MMGT1, MMRN2, MMS19, MON1B, MORF4L2, MOV10, MPZL2, MPZL3, MTM1, MTMR2, MTMR6, MTREX, MTUS1, MUC13, MUC7,
MVP, MYH11, MYLK, MYO1C, MYO1E, MYOC, NAA50, NAMPT, NAPB, NARS1, NBR1, NCALD, NCKAP1, NCOA4, NCOA7, NDRG1, NDRG2, NDUFS1, NEDD9, NEK10, NET1, NFATC4, NFE2L2, NFX1, NIBAN1,
NME5, NOL6, NONO, NPEPPS, NPIPB3, NQO1, NR4A1, NR4A2, NRDC, NSF, NT5C2, NT5E, NUCB1, NUCKS1, NUCLEOLIN, NUDT4, NUMB, NUP133, NXF1, OAS2, OAT, OGA, OGDH, OGN, OGT,
OS9, OSBPL2, OSMR, OXCT1, OXR1, P4HB, PAFAH1B1, PALM2AKAP2, PAM, PAPOLA, PARP1, PARP10, PARVA, PAX9, PBXIP1, PCMTD1, PCMTD2, PCYOX1, PDCD4, PDCD6IP, PDE4B, PDE4D, PDK4, PDPN, PDXDC1,
PELI1, PER1, PERP, PEX19, PFKFB3, PGK1, PHLDA1, PIGN, PIGT, PIK3IP1, PITRM1, PKM, PKN2, PLEKHS1, PLK2, PLS1, PLS3, POC1B, PODN, POF1B, POLDIP3, POLR2A, POLR2B, PPP1CB, PPP1R15B,
PPP1R3C, PPP2R1A, PPP2R5C, PPP4R1, PPP4R3B, PPP6R3, PPT1, PPWD1, PREPL, PRKAA1, PRKACB, PRKAR1A, PRKCSH, PRKD2, PRL, PROM1, PROS1, PRP4K, PRR4, PRSS23, PRSS8, PRUNE2, PSEN1, PSME3, PTCD3,
PTK2, PTP4A1, PTPN1, PTPRF, PTTG1IP, PUM1, PUM2, PXN, QARS, RAB10, RAB11A, RAB2A, RAB5B, RAB7A, RAD21, RAF1, RANBP2, RANBP6, RASAL2, RBM12, RBM14, RBM18, RBM47, RBM8A, RBMX,
RCBTB1, RECQL, REEP5, RELA, RETREG3, RETSAT, RFWD3, RFX2, RFX5, RGS1, RHPN2, RIC8A, RIOK3, RNF10, RNF185, RNF40, ROBO4, RP1, RPL15, RPL22, RPL36A, RPL9, RPN1, RPRD1B, RPS24,
RRM1, RSU1, RTN3, RUSF1, SACM1L, SAMHD1, SASH1, SAT1, SAXO2, SCAP, SCARA5, SCARB2, SCD, SCNN1A, SCP2, SCPEP1, SDC2, SDCBP, SEC23A, SEC23B, SEC31A, SEC61A1, SEC63, SELE, SELENOT,
SEMA3C, SEMA4B, SEPHS2, SEPTIN2, SEPTIN7, SEPTIN9, SERBP1, SERINC1, SERINC3, SERP1, SERPINB4, SERPINH1, SF3B3, SFRP2, SGK1, SGMS1, SH3BGRL2, SHC1, SKIC3, SLC11A2, SLC12A2, SLC15A2, SLC26A2, SLC2A1, SLC2A3,
SLC30A9, SLC33A1, SLC35A2, SLC38A2, SLC39A9, SLC3A2, SLC40A1, SLC44A2, SLC44A4, SLC51A, SLC5A1, SLC60A1, SLC9A9, SLFN13, SLITRK6, SMARCA5, SMPD4, SMTN, SND1, SNRNP70, SNX17, SOAT1, SOD2, SORBS2, SPARCL1,
SPATA18, SREBF1, SRPK1, SRSF11, SRSF2, SRSF3, SRSF5, SS18, SSR1, SSR3, ST13, ST6GAL1, ST6GALNAC1, STAT1, STAT2, STAT3, STAT6, STAU1, STK38, STOM, STX7, SUB1, SUN1, SUPT5H, SURF4,
SYPL1, SYTL1, SZRD1, TACC1, TAF7, TARDBP, TAX1BP1, TBC1D23, TBCK, TBL1XR1, TC2N, TCF12, TEKT1, TENT2, TENT5C, TGFBI, TGM2, THBD, THSD4, TICAM2, TJP3, TKT, TM4SF1, TM9SF2, TM9SF3,
TM9SF4, TMBIM1, TMBIM6, TMC5, TMED10, TMED2, TMED5, TMEM123, TMEM167A, TMEM184A, TMEM43, TMEM87A, TMPRSS4, TNFAIP3, TNFRSF19, TNFRSF1A, TNFRSF21, TNNI3K, TOB1, TOM1L1, TOMM20, TOP1, TOR1AIP1, TP53I11, TPM2,
TPP1, TPT1, TRA2B, TRAPPC11, TRIM29, TRIQK, TRMT1, TSPAN6, TSR1, TWSG1, TXNIP, TXNRD1, TYK2, UBAP2L, UBC, UBE2D3, UGP2, UHMK1, UNC45A, USO1, USP1, USP33, VAMP3, VAT1, VCL,
VCP, VGLL4, VIM, VNN3P, VPS35, VPS50, VWA5A, WARS1, WASHC5, WDR1, WDR11, WDR48, WDR49, WDR6, WDR82, WLS, WSB1, WWP2, XPC, XPO1, XRCC5, XRCC6, XRN2, YME1L1, ZFP36L1,
ZG16B, ZNF207, ZNF268, ZNF500, ZNF616, ZNF655, ZSCAN18
